Organism: Danio rerio
Source: FishEnrichr library GO Biological Process 2018
Set type: genes annotated to a Gene Ontology biological process

Genes (29):
cxcl18b ccl39.6 ccl19a ccl25b ccl32a xcl32a cxcl32b ccl19b ccl25a ccl44 cxcl12b ccl20b ccl36 ccl38a LOC100002392 cxcl19 cxcl8a LOC100334604 ccl38 cxcl20 LOC101884623 ccl20a LOC101883994 cxcl8b cxcr3
ccl34b cxcl11.7 LOC567656 ccl35

Gene set: chemokine-mediated signaling pathway (GO:0070098)
